Organism: Rattus norvegicus
Source: Rat Genome Database disease ontology annotations
Evidence codes: ISO sequence orthology; ISS sequence or structural similarity

Genes annotated directly (2):
- Myo9a (myosin IXA): ISS from MouseDO
- Magel2 (MAGE family member L2): ISO from ClinVar PMID:25473036

Disease: obstructive hydrocephalus
A hydrocephalus characterized by cerebrospinal fluid obstruction in the ventricular system.
Identifier: DOID:14159
Synonyms: non-communicating hydrocephalus; noncommunicating hydrocephalus
Parent terms: is a hydrocephalus
